GO term: snRNA pseudouridine synthesis
Species: Schizosaccharomyces pombe
Database: Gene Ontology annotations
Description: The intramolecular conversion of uridine to pseudouridine in an snRNA molecule.
Identifier: GO:0031120
Parent terms: is a pseudouridine synthesis; is a snRNA modification
Aspect: biological process
Evidence codes: EXP inferred from experiment; IBA biological aspect of ancestor; IEA electronic annotation; IGI genetic interaction; ISO sequence orthology

Genes annotated directly (6):
- nhp2 (box H/ACA snoRNP complex subunit Nhp2): involved in, IGI with SGD:S000002367 PMID:10502409; IBA; IEA
- pus1 (tRNA/U2 snRNA pseudouridine synthase Lsp1): involved in, EXP PMID:28432181; IEA
- nop10 (snoRNP complex protein): involved in, IBA
- pus7 (pseudouridine synthase): involved in, ISO
- cbf5 (pseudouridylate synthase Cbf5): involved in, IBA
- gar1 (H/ACA snoRNP pseudouridylase subunit Gar1): involved in, ISO
